Gene list: PMC11286465-DataSheet1.PDF-8-FOSL1_FOSL1
Species: Homo sapiens
Database: Harmonizome dataset Rummagene Transcription Factor Associations 2026
Study: PMC11286465
Set type: transcription factor
Association: gene-transcription factor associations from automated text-mining of biomedical literature
Measurement: association by text-mining

Genes (10):
- HSP90AA1 (heat shock protein 90 alpha family class A member 1)
- HTT (huntingtin)
- MAP3K4 (mitogen-activated protein kinase kinase kinase 4)
- NFE2L1 (NFE2 like bZIP transcription factor 1)
- PARP2 (poly(ADP-ribose) polymerase 2)
- PMPCA (peptidase, mitochondrial processing subunit alpha)
- PRORP (protein only RNase P catalytic subunit)
- SIRT3 (sirtuin 3)
- SPG7 (SPG7 matrix AAA peptidase subunit, paraplegin)
- UBL5 (ubiquitin like 5)
